ZNF513 (zinc finger protein 513)
Homo sapiens, ChEA3 tissue library, adipose

Content: genes co-expressed with the factor in samples of this tissue

Co-expressed genes (300):
GNB2, UBE2M, U2AF2, UBALD1, TMEM63B, CSNK1G2, RBM42, GGT7, DYRK1B, MAP1LC3A, TRMT2A, IPO13, PUF60, MEN1, CORO1B, SCYL1, LYPLA2, PRX, EMC6, UBE2Q1, KLHL17, SCAMP3, SRF, PSD, SUGP1,
FBRS, C11orf68, MAP3K10, HSPBP1, PTOV1, PRPF40B, SERF2, SLC16A11, ZNRD2, ELOVL1, CCDC61, UBE2J2, ZFPL1, SGSM3, PPP2R5B, TBKBP1, NOC4L, ZDHHC1, TRIM3, ORAI1, TBC1D10A, ATP13A1, EHD1, CLTB, SGTA,
ZBTB17, PANK4, PGLS, KATNB1, INPPL1, ZFTRAF1, DOHH, CHMP1A, TMUB1, LMF2, FBXL14, PYCR2, ARF5, ZGPAT, TARBP2, CCDC124, GPS1, PPP4C, ROGDI, CCDC22, TRMT1, AXIN1, SLC35A2, RHOT2, SZRD1,
PPM1J, ADAMTSL2, NDOR1, TRMT61A, SPOUT1, THOC6, DCAF15, CYP2D7, TMEM238, BRPF1, B3GAT3, ARAF, GET3, JOSD2, TMEM161A, ATXN7L3, ESS2, POLRMT, HMG20B, RTKN, SPSB2, STRN4, ATP13A2, DDX41, BAIAP2,
SMARCD3, ZNF579, IRF2BP1, NAT9, RARA, PORCN, PTDSS2, CSK, NR1H2, RHBDD3, STX5, STARD3, DMPK, RFNG, DAZAP1, MED24, SPCS2P4, GPX1P1, NELFB, FASTK, RABEP2, SLC75A1, SIRT6, CENPB, UBXN6,
RBM10, GMEB2, NECTIN2, EVI5L, SCNN1D, SLC27A4, TAB1, TPRA1, KEAP1, ZMYND19, RFX1, TSPAN17, TFPT, GALK1, PRMT1, TSPAN1, LRRC45, AIP, PFKL, DDA1, KLC2, FUZ, FARSA, E4F1, ZNF768,
RP11-603B24.2, OTUD5, LSM14B, SEPTIN5, SPEF1, MON1A, AKAP8L, YJU2, MOSPD3, DAPK3, TMEM150A, ATG4B, CCDC102A, RALY, CBX4, COPE, TSC22D4, ZNF282, PPP1R3F, ZNF787, MIB2, RPL7AP66, IRX5, MLST8, SRRT,
FZR1, SLC16A13, DUS1L, CDC34, FBF1, APBB1, RTN2, SNRPB, RP4-583P15.15, PAXX, EFNA3, CACNB3, IDUA, GS1-393G12.13, HSPE1-MOB4, BAD, MUS81, SSBP4, TCEA2, ZFPM1, RHBDF1, LRRC71, PRCC, CACTIN, SSNA1,
CAVIN3, UBE2D2, IMPDH1, TMEM115, THAP11, ARFIP2, SH3BP5L, RP11-762I7.5, AZIN2, GPAA1, ZNF865, AKT1, TMEM39B, AUP1, COASY, TMEM147, GTF2F1, TOP3B, MINK1, IKBKG, SCRIB, DVL1, LIME1, NFKBIB, GPS2P1,
EXOSC5, UBTD1, HDAC10, NTHL1, MAPKAPK2, B4GALT3, GPR137, KCTD5, TM9SF1, MARK4, UCKL1, PPP6R1, LENG1, MLF2, FAM234A, DTX3, MOGS, RPL7AP6, TCF3, POLG, RBCK1, RAB11B, ZNF775, MBD3, RELA,
PKP3, CYP2F2P, GUK1, RABAC1, AC002398.9, RP11-472B18.1, ARF1, NAP1L1P1, NT5C, TOR2A, CDK2AP2, GSTP1, STUB1, MIIP, CNOT3, TRPC4AP, CHCHD6, MRPL38, TOM1, TRIR, SCAND1, RP11-599B13.6, PRDX5, RAVER1, EPN1,
USP19, TOX3, LZTR1, ABHD17A, PPAN, EPN3, AGER, ZNF598, RP1-4G17.5, SHB, HSPB1, ABCG4, RP11-1166P10.1, ARL8A, SCAF1, P2RY2, SPAG7, GIPC1, TIMM13, IDH3G, PCBP4, SMPD4, ARHGAP39, SYS1-DBNDD2, MCRIP1
